response to UV (GO:0009411)
Caenorhabditis elegans, WormEnrichr library GO Biological Process 2018

Set type: genes annotated to a Gene Ontology biological process

Genes (23):
clk-2, csb-1, daf-16, daf-2, dcap-1, dcap-2, gcn-2, gst-10, him-1, lem-3, lite-1, msh-2, msh-6, prmt-1, rad-8, scl-1, smk-1, tiar-1, umps-1, wrn-1, xpa-1, xpb-1, xpd-1
